chromophobe renal cell carcinoma
Mus musculus, Alliance of Genome Resources disease annotations

A renal cell carcinoma that has material basis in chromophobe cell that appear pale when viewed under microscope, but that are larger and display different features than clear cells.

Identifier: DOID:4471
Synonyms: chromophobe adenocarcinoma; chromophobe carcinoma of kidney; kidney chromophobe; renal cell carcinoma, chromophobe cell
Parent terms: is a renal cell carcinoma
Evidence codes: IEA electronic annotation

Associated genes (1):
- Hnf1a (HNF1 homeobox A): marker via orthology, IEA based on HNF1A (Hsa)
